Organism: Drosophila melanogaster
Source: Alliance of Genome Resources curated wild-type expression

Genes expressed here (1):
- ple (pale): (adult stage, in situ reporter) PMID:23022067

Structure: DP neuron of the dopaminergic PPL1 cluster
A neuron whose main projection terminates in the dorsal protocerebrum and is part of the dopaminergic PPL1 cluster.
Identifier: FBbt:00110319
Parent terms: is a dopaminergic PPL1 neuron
